# pha-4 (Defective pharyngeal development protein 4) (part 1 of 3)

Organism: Caenorhabditis elegans
Source: GTRD 18.06
Method: at least one ChIP-seq meta-cluster of the factor in the promoter, -1000 to +100 bp from the transcription start site

Bound genes (8501):
mdf-1, set-2, mel-28, B0361.11, vps-18, ddb-1, 21ur-10710, Y106G6C.1, miga-1, pqn-94, piki-1, K08A8.5, C17F4.7, T09B4.18, enee-1, B0457.18, zip-9, R12C12.8, slc-36.1, F41H10.5, C01G6.4, F55H12.9, hrde-4, F38E11.10, tts-2,
Y58A7A.3, 21ur-11206, cpn-3, Y53C12A.3, C45B11.8, dhc-3, snr-5, drh-2, copb-2, C36A4.4, 21ur-10289, F36A2.7, fil-2, 21ur-1139, hasp-1, F19C6.11, F02G3.8, F54D5.5, F46A9.10, K03C7.4, rpb-10, mdt-22, Y37A1B.332, ZK154.5, ZK484.10,
cdc-14, ZK377.13, irg-1, H30A04.7, vha-12, 21ur-12496, C04C11.16, F26E4.16, F28B1.13, mir-4815, mboa-3, F40E3.5, eif-3.J, F32B5.17, ciao-2B, cosa-1, ZC449.t1, lido-7, pole-1, nhr-213, Y105C5B.19, pgm-2, 21ur-6509, F54D1.17, K03C7.11,
ama-1, spk-1, 21ur-11165, haf-6, dph-7, wht-7, T08A9.t1, olrn-1, iffb-1, T28B11.15, F14B8.6, syx-7, 21ur-11548, Y50E8A.5, F49C12.9, clip-1, 21ur-11193, 21ur-14693, 21ur-15416, 21ur-2005, taf-6.2, D1007.15, C05D2.12, tam-1, mrp-5,
adah-1, Y22D7AR.2, Y43E12A.7, rpn-12, xnd-1, F08G5.3, Y37A1B.331, F56A6.6, 21ur-12748, 21ur-6364, hum-8, let-391, fcd-2, spot-1, csn-5, C02F5.12, F09F3.18, tsp-16, F48C5.7, F37A4.1, tbc-1, F17C11.24, F47C8.4, sec-22, R52.11,
21ur-10665, mrpl-34, C54C6.8, rps-2, 21ur-5794, C36E6.8, Y61A9LA.3, 21ur-6138, npp-25, C03A3.6, amph-1, dib-1, pat-12, mtre-1, 21ur-14428, T28F2.t1, 21ur-11873, rsp-6, linc-143, haf-1, cdc-7, 21ur-6957, F53C3.1, K02D7.t1, F17C11.16,
mir-90, F56E3.18, lsy-13, T27E4.13, vps-50, nhr-66, grl-22, iscu-1, ceeh-1, C34F6.11, Y116A8C.29, ZK829.7, 21ur-8573, F58A6.12, top-2, Y39B6A.t9, F16F9.12, T28B11.23, nra-2, B0250.15, C13C12.4, ZK822.t1, C54H2.10, H35B03.2, Y47G6A.26,
21ur-15190, F35G2.3, 21ur-1368, fbxa-35, anr-45, F26A1.1, lec-6, timm-23, prp-40, 21ur-6082, clu-1, aip-1, ZK617.23, daf-19, Y82E9BL.12, fbxa-180, F53A9.8, C50B8.8, F13B12.15, C25F9.6, ZK563.t1, sup-39, crld-1, T21B4.t1, ubxn-3,
T28B11.18, C11E4.14, F17C11.4, fic-1, let-721, K02A11.5, Y38A10A.10, Y54G11A.17, 21ur-13, kel-1, spo-11, 21ur-1867, cdk-11.1, rpoa-1, F52E1.15, 21ur-1888, chil-24, C06E4.3, asg-1, T14G10.10, C54C6.7, F20A1.13, C17E4.16, R07E3.9, Y43F4B.10,
tlk-1, C52E2.5, C09G9.5, F35A5.12, C41A3.8, T24B8.10, eel-1, lem-3, 21ur-8225, copg-1, smr-1, dyf-2, Y41D4B.4, mce-1, 21ur-15531, wdfy-2, 21ur-9818, Y24D9A.7, Y59E1B.5, lin-59, dhhc-9, ltah-1.2, 21ur-14751, wrb-1, F46H6.12,
T03F1.11, F59B1.8, sphr-1, R13H4.6, rpl-6, uaf-2, sls-2.1, 21ur-5252, ZC443.3, ZK1240.1, npp-7, C25G6.3, tsp-21, C38C6.9, cebp-1, dhs-3, Y69A2AR.39, 21ur-4615, F58G1.11, tipn-1, mstr-1, Y37A1B.333, F20B10.9, T06G6.15, Y54E2A.4,
mbk-1, R01H5.t1, W03D8.8, hmg-20, hst-2, F13D11.22, R05F9.14, K03B8.17, C07A9.9, esyt-2, hex-5, ZK470.4, F57G12.t2, pmlr-1, C02B4.11, T21B4.18, 21ur-13314, 21ur-12367, F59D12.5, cyb-3, T19C11.1, rpia-1, hpk-1, kbrl-1, 21ur-12072,
gpx-5, K07C11.14, sut-6, 21ur-2256, hlh-11, pccb-1, 21ur-7910, 21ur-11226, W03G1.5, B0379.6, Y50D4C.5, F08F3.12, C07E3.3, F43G6.16, C30G12.1, tost-1, mir-53, 21ur-3078, nse-4, F41H10.4, Y59A8B.37, plc-2, F57G12.13, air-1, cpn-4,
tbc-20, lsm-7, F28H7.3, 21ur-6376, gly-9, F56B3.11, 21ur-8973, C05G6.t1, Y45F10D.2, C09H10.20, F25F6.t2, azin-1, cnt-1, acs-4, F07E5.5, Y39A3CL.4, ace-4, C56E10.3, F22F1.6, 21ur-11781, mma-1, rfc-1, F47B7.12, gly-2, F10E9.3,
F22B3.15, inx-12, rps-24, C16C2.7, K03C7.15, F48C1.12, lst-5, K10B3.5, cTel55X.1, Y106G6E.7, C18A11.t2, lec-9, F46E10.3, chtl-1, C52E4.14, pqn-71, K08F11.6, R07G3.8, tasp-1, ZK154.4, R07E4.1, C56G2.15, F08H9.14, ssup-72, W05F2.4,
nhr-69, deb-1, fshr-1, nduf-11, R11A8.1, wbp-4, Y32B12B.2, ccf-1, clec-150, F15B9.t1, kcc-1, Y60A3A.25, B0284.5, dhhc-1, T19C3.4, clec-8, Y50D4C.10, 21ur-9686, ZK228.t1, csb-1, 21ur-3388, tat-2, E03H4.9, catp-7, mab-10,
chil-23, 21ur-13027, F59C12.t3, T28B8.1, F53A2.9, atg-16.1, fbxa-66, nspd-7, T07D4.5, C05D11.13, zip-3, orc-3, fbxa-48, C04E7.t1, R03E9.8, B0464.9, tyr-3, gpr-1, C08F8.13, mppa-1, san-1, sre-23, F44E5.5, cmtr-1, mam-2,
C18A3.14, C14F11.11, R74.7, F25E2.3, F44E5.4, mrps-21, npp-3, Y37F4.11, ctr-9, C44B7.t1, nhr-55, rsr-2, ift-43, ostd-1, soem-1, K10C3.9, C40C9.6, F22F1.t7, 21ur-4276, 21ur-13477, Y50D4A.1, pgm-1, K11C4.6, 21ur-8859, F58D5.t1,
pigm-1, mtm-5, spn-4, 21ur-13514, W07E11.7, larp-5, sly-1, cept-1, F35G12.7, C06E4.20, linc-34, 21ur-14129, atg-4.1, rpa-4, C41D11.3, R03H10.1, ttr-47, mel-46, dnj-5, K02H8.6, mcm-7, mlcd-1, T23F11.8, 21ur-10615, trpp-10,
str-12, pif-1, pdtf-1, R12E2.18, lelo-4, cdk-12, rpl-27A, B0212.3, B0303.7, Y4C6B.t1, F11A6.13, T04C9.2, slc-36.2, C40C9.8, lgmn-1, ech-1.2, npp-18, Y105C5B.5, W04D2.13, F14E5.2, 21ur-7980, D1005.10, pas-1, C02D4.5, prmt-5,
F56D1.10, rund-1, M79.7, F56D2.9, Y48G8AL.17, R09E12.9, 21ur-1940, 21ur-356, sptl-2, 21ur-11252, Y71G12B.13, F54D5.9, 21ur-932, skr-1, W10C8.12, bir-2, 21ur-15284, 21ur-10890, R04D3.14, cec-10, pigc-1, F11C3.1, ZK287.7, pola-1, sls-2.14,
F35G2.16, T27A8.8, K10D6.6, abu-8, T28B11.25, lin-35, W05H9.3, Y66D12A.7, T06G6.13, C33D9.8, ncbp-2, lmtr-3, tbb-1, C30G12.2, C14F5.11, asd-1, ZK816.9, Y39B6A.3, elpc-1, acl-2, F25D1.11, gpdh-2, cysl-3, B0511.17, nhr-228,
rab-1, F25H2.4, xpo-7, ZK643.5, W07A12.4, F31E8.15, B0547.34, C14F5.8, mep-1, F42C5.16, fbxa-51, C15B12.1, mrps-34, vha-14, ZK899.9, 21ur-8961, ttc-37, F52E1.16, fbxa-64, sap-140, attf-2, C17G10.14, Y73B6BL.29, mtm-1, C03E10.8,
pafo-1, 21ur-3678, apc-2, mdt-26, R08C7.16, F07A11.15, F55F3.t2, ech-5, 21ur-2286, T13H5.1, T27E9.2, Y65B4A.8, nhr-273, trap-4, nac-2, D2085.7, plp-1, clec-72, F09B12.7, mat-1, ubc-12, tag-65, T24B8.3, rad-54.L, R07A4.5,
F45G2.12, Y39A1A.29, ccm-3, C27A2.10, C26D10.4, ubc-3, 21ur-4285, cyld-1, sec-61.G, sop-2, 21ur-2322, wsp-1, ivph-3, C05D2.16, F41A4.t1, dna-2, Y75B8A.28, ergi-1, 21ur-14218, 21ur-14201, exc-13, F17C8.10, vha-15, F33G12.t1, R09A8.8,
C01F6.15, M57.2, nhr-54, pfd-3, T25E4.3, R06C1.4, zyg-1, mcm-3, attf-5, cwf-19L2, F40H3.8, F25B5.9, T05H10.4, C10G8.9, micu-1, F38H4.3, B0495.17, cyn-8, vamp-8, mesp-1, 21ur-7920, K07A1.13, 21ur-673, rsp-2, atp-5,
F13E9.11, acl-4, C56E6.11, rpt-6, W04B5.3, vps-35, C47G2.6, mrpl-18, Y102A11A.17, 21ur-8602, snpc-4, R04D3.t3, nuaf-7, Y39G8B.1, ccm-2, 21ur-9934, srh-89, smc-5, M01H9.4, hda-6, R04D3.t5, Y73F8A.13, F54D10.5, F54C8.6, tag-340,
F53F8.t1, trmt-10C.2, gldi-8, his-32, F46G11.t2, C24D10.47, pkc-3, B0495.20, lron-8, 21ur-8415, gyg-2, T09A5.4, rpb-3, vps-60, 21ur-12894, sup-46, nhr-182, K02A4.t2, his-4, hsp-43, F20A1.12, fbxa-63, Y39G10AR.11, skr-4, R144.16,
K03H9.5, F31E8.21, unc-11, ZK328.10, W02D9.2, Y37E3.20, kola-4, Y71A12B.18, C07E3.9, R13D7.5, agr-1, H06H21.8, T19D12.2, ulp-4, F40B5.2, snx-1, abu-5, unc-73, mys-1, Y34B4A.7, mir-58.1, linc-142, F52B10.13, 21ur-10250, T09B4.17,
psf-2, pals-39, tub-2, T04A8.17, mrpl-19, alfa-1, 21ur-8678, R07G3.11, F10E7.12, paml-2, 21ur-10270, alg-5, dab-1, F56F10.2, duxl-1, 21ur-8646, Y54G2A.40, 21ur-3500, T27E4.14, B0334.16, cwf-19L1, grwd-1, R07E3.1, prmt-9, ekl-5,
C27H5.2, F59C12.7, metl-2, 21ur-13379, 21ur-3210, C04C11.10, fbxa-76, C04F6.8, rpl-41.1, plp-2, F19B10.1, H36N01.1, Y69A2AR.41, C37A5.7, C01B10.3, F29D10.7, F46G10.1, sms-3, dnc-1, R11.t3, sod-3, T02G5.7, sip-1, gcy-28, wht-1,
T28B11.1, R10E11.5, C12C8.t5, F08B6.6, 21ur-5035, mir-353, fipp-1, 21ur-10121, Y110A7A.24, ruvb-1, rpl-34, ceh-99, K08F4.3, atg-2, B0491.t1, rnt-1, spdl-1, F26D11.13, tmem-184, nhr-99, ipla-2, cua-1, got-1.2, F26E4.14, Y59E1B.t2,
ZC455.16, daf-15, C04A11.t1, Y47D3B.23, F31E8.18, cest-1.2, mrpl-9, F54C9.17, anr-57, 21ur-597, F18C5.14, rpl-30, lsd-1, T21D12.12, gtnt-42, rbmx-2, arrd-8, C42D8.14, D1007.20, C27A12.11, C18A11.10, B0350.80, dpff-1, sma-9, ckc-1,
F13G11.t1, lron-7, DY3.8, attf-6, hsp-6, 21ur-5253, C17C3.22, C02F12.5, F40F9.14, iars-1, ugt-49, mlc-5, T05H10.1, VF23B12L.1, smrd-1, attf-4, ced-7, R02F11.1, T08G11.9, zwl-1, F49E2.8, phb-1, C30F2.6, 21ur-11585, C16E9.7,
F19F10.11, T10B10.t2, Y48B6A.21, 21ur-11634, tomm-70, K06H7.2, F22B8.7, dkc-1, C45G9.11, W03F9.2, nhr-50, ints-8, gap-2, F44A2.9, usip-1, R02D5.3, 21ur-13939, F45E1.9, C28A5.10, ero-1, mdt-1.2, 21ur-10371, math-27, T12B5.16, R08B4.3,
21ur-4887, rpn-3, W01D2.7, F28H6.6, nhr-121, rbc-1, fbxa-190, C35E7.t1, W03G11.t1, lpd-7, F54D5.22, ZK697.16, F57G12.8, pdhb-1, cyp-13A2, F44E2.9, wrt-3, F13E6.10, dnj-11, cap-2, linc-92, gcl-1, egl-45, lron-10, ceh-92,
R74.11, mir-60, F40F11.5, rpn-13, F39H11.1, 21ur-14347, che-6, F09C6.3, mrpl-32, nape-2, F25E5.1, ZC47.8, F31E8.8, idpp-1, skr-3, 21ur-4921, wts-1, abt-2, Y25C1A.8, D1054.1, W04C9.6, lid-1, C29H12.2, pudl-2, nhr-53,
T28C6.8, 21ur-10486, 21ur-6661, T24A11.8, srx-89, acp-7, DH11.2, linc-109, mec-6, 21ur-12468, C30F12.4, unc-78, F22E5.9, C07A9.14, F37A4.2, M88.10, tin-9.1, ZC64.10, idhg-2, T14F9.15, valv-1, hsp-70, cyp-37B1, F41E6.15, clec-220,
T10B11.6, Y52B11A.10, obr-4, 21ur-4592, 21ur-2917, 21ur-5470, 21ur-3995, F27C1.17, D1009.7, glrx-22, supr-1, F19C6.9, nol-58, F41A4.3, 21ur-15302, ceh-38, K02B12.t1, ifg-1, F43C11.4, dnj-19, R11B5.t2, R10E4.9, T19H5.4, C32D5.8, C14H10.3,
K11D12.13, F10E9.7, gstk-1, moa-2, F21D5.3, eif-2Bepsilon, tin-9.2, zig-12, nspc-17, 21ur-10461, 21ur-10619, T23H2.3, C50H2.16, F54C4.4, ftn-1, K02A4.12, phf-10, chaf-1, eif-3.G, ikke-1, mrpl-13, lgg-2, ZK180.8, rrsr-1, rbm-28,
rde-2, fbxa-161, F46H5.4, 21ur-8766, C06B8.t3, F26G1.11, 21ur-7318, C33D9.5, prx-6, F27E11.t1, sel-10, ZK470.11, nsun-5, F56C3.7, sulp-8, nhl-1, F14B4.4, K04C2.t3, 21ur-10433, 21ur-14718, Y56A3A.6, T28F4.1, lpd-9, orc-5, F55C5.14,
gem-1, T24A11.7, ndub-3, ubc-23, C33A12.3, linc-107, dhs-11, pqn-31, mut-15, hil-1, linc-108, mrpl-55, rps-26, 21ur-8660, str-101, nstp-4, C49C3.15, Y25C1A.t1, 21ur-15060, W08E12.7, vab-23, F54D8.6, 21ur-7809, F11A6.5, ima-1,
21ur-3369, haps-1, 21ur-5571, mog-1, ZK402.3, nono-1, F47D12.9, 21ur-14906, T01B4.t1, T03G6.5, hxk-3, klp-16, K02F3.2, sup-6, K07C5.2, F42H10.2, 21ur-15476, T24B8.12, E03E2.t1, Y73C8B.2, W04C9.4, W03H9.2, srf-3, ndab-2, lido-17,
T22C1.12, K10C3.5, K06A9.3, rrf-3, mir-54, pdi-2, C05E11.14, C33G3.12, cyp-33C5, mfsd-13.1, aak-1, nstp-8, cyk-4, coh-1, C05A9.5, Y39G10AR.9, ufc-1, pezo-1, 21ur-2427, T28D6.10, F57G12.1, 21ur-8477, Y71F9B.1, 21ur-11208, F09B9.8,
nhr-104, K09E9.9, Y113G7B.12, ccnk-1, pqbp-1.1, 21ur-7851, C46C11.5, rga-1, C02D4.t1, C53C7.t2, F18C5.t1, F32D8.13, Y53G8AR.8, W02G9.t2, M110.3, F40H3.14, btb-17, T28C12.t1, 21ur-10155, oga-1, F32A5.8, kqt-2, ZK973.19, F13A7.14, F53A10.2,
F59C12.t2, pbs-2, sec-16A.2, uev-1, T26H10.6, F26F12.3, F27D4.7, viln-1, stc-1, B0457.2, Y18D10A.4, C27A12.t1, chat-1, 21ur-15670, pck-2, syd-2, F28B12.1, wrt-5, ril-1, dlat-1, inf-1, oig-3, 21ur-13069, Y6G8.2, 21ur-434,
serp-1.1, pals-32, F54B11.5, T10B5.4, F29A7.6, snap-1, F20H11.4, R09F10.16, nhr-65, K08E5.10, unc-59, 21ur-1991, zfr-1, set-3, F38E11.14, sls-2.7, T19A5.8, F59C6.15, Y71G10AR.5, clec-170, pals-19, D1053.2, 21ur-6689, R08B4.10, nhr-134,
mmcm-1, E01B7.2, aps-3, Y75B12B.12, aars-2, C24F3.2, pisy-1, B0350.73, anmt-3, srw-47, F10C1.12, gpr-2, tes-1, wdr-23, C04A11.8, 21ur-642, F55C10.8, rom-1, nhr-212, M01H9.3, Y56A3A.7, H24G06.2, C34F11.17, ttr-23, F32G8.10,
F01G4.4, H01A20.4, F31F7.4, Y17G7B.18, dhs-9, exos-8, let-92, unc-32, acl-6, mask-1, lem-2, ZC404.17, Y71H2AM.20, rars-1, C16C8.t1, cogc-6, vgln-1, F13H10.8, npp-10, 21ur-6266, F57F5.t1, ima-2, F20G2.7, T18D3.1, figl-1,
rsd-3, ubq-2, wdr-5.3, T01H3.7, T28D9.13, T04F8.2, ife-3, F55C5.16, F59A3.7, K10C3.13, Y54G9A.7, pde-12, ndua-8, 21ur-6917, tufm-2, Y87G2A.1, 21ur-12302, F53F8.10, ncx-3, rpb-7, cup-15, C46F11.4, K08D10.13, C01B9.5, F21A3.t2,
mrpl-12, T21E3.2, T07A9.12, 21ur-5229, B0024.18, skn-1, ZC250.4, C32F10.4, K11H3.9, T27A3.9, sftb-2, selt-1.2, Y94H6A.5, srh-267, zip-2, C33G3.t2, R09F10.1, ttr-27, lsy-2, 21ur-254, garr-1, tba-4, 21ur-5354, 21ur-11261, cdr-6,
pir-2, C36B7.6, C01A2.4, C07A12.19, F44E7.4, F37A8.7, F17H10.1, hrpf-1, T22C1.14, srx-35, pld-1, ketn-1, adh-5, R11E3.1, F26F4.9, 21ur-13005, 21ur-5874, B0350.t1, H36N01.4, bcat-1, ZC328.3, 21ur-4034, 21ur-6521, F02D10.14, F56G4.6,
pas-3, pals-15, 21ur-5406, slrp-1, nhr-156, H06I04.9, ZK994.11, inft-2, ostb-1, suox-1, K07D4.1, acs-12, H08J11.4, C49C8.2, K10B2.4, ZK512.8, C14F11.21, C25F6.15, F23H11.4, F26G1.12, nhr-130, C36B1.13, F38G1.t2, C01B9.1, 21ur-9904,
rpl-37A, K04A8.t2, C32D5.14, F18H3.1, F42A10.t1, R13A5.16, F20D6.5, ptr-24, linc-103, cccp-1, srz-62, pqn-74, ZK899.11, spcs-1, C28A5.7, sam-4, tgs-1, flap-1, ndua-2, 21ur-9650, toe-1, C26E6.14, mrpl-35, 21ur-14054, col-72,
rack-1, R106.6, F31E8.12, abu-13, etfb-1, F31E8.20, nhr-151, ZK816.8, T21G5.7, sfxn-1.5, C28G1.2, ndrr-2, cup-2, gap-3, cyk-3, nhr-194, K06H7.7, gln-3, C04A2.8, ntl-2.2, C06B8.14, trap-3, cyn-3, 21ur-9907, F35C11.4,
F14B8.5, hmit-1.1, 21ur-3590, his-31, T09B4.5, R02C2.8, T13F2.6, mmad-1, Y43C5A.2, 21ur-1984, F48G7.10, F13H6.24, gcn-1, stt-3, F49E2.9, gst-42, T18D3.14, abtm-1, ubr-4, rpn-11, alh-5, Y38F2AL.8, B0414.10, Y119C1B.10, F25B5.3,
cyd-1, hcp-1, F47B7.2, 21ur-10901, exc-12, 21ur-12452, F59F5.4, W02H3.t1, cyn-5, T12E12.6, Y73B6BL.284, unc-116, C17C3.1, T05E12.8, F25G6.14, smc-4, lin-49, F13B12.1, tag-123, K04A8.14, 21ur-6561, pals-22, acly-1, linc-122, F47H4.2,
21ur-2859, spe-17, C06A6.2, F14B6.6, ntl-11, ufm-1, C56A3.5, unc-76, fbxa-2, rps-3A, F45H7.8, rtcb-1, nhr-225, C14C11.11, 21ur-481, pifk-1B, F44E7.5, K03C7.8, bir-1, R03H10.6, enu-3.2, F28H6.t1, dhs-30, nnt-1, nhr-63,
Y76A2B.10, 21ur-10811, eif-2A, nex-1, C27C12.1, C02B4.3, rict-1, C49F5.12, K09C8.t1, F44D12.18, tsp-3, pqn-21, swsn-6, cdk-5, lsm-5, hpo-15, abhd-12, Y87G2A.2, T22C1.17, ceh-93, K02B9.6, C01F6.13, plpp-1.2, Y7A9D.62, rpl-37.2,
F41H10.36, osgn-1, gldi-2, cki-2, yif-1, lin-23, vha-10, 21ur-4612, Y17G7B.8, ZC317.2, 21ur-934, F31F7.5, T20B5.4, nhr-178, 21ur-15409, rilp-1, F23H11.2, F12F6.11, F29C4.9, F16A11.13, F11A10.9, B0491.6, pifk-1A, sqst-5, ins-35,
21ur-13755, F43C1.5, dhs-7, 21ur-11617, 21ur-1784, rpl-29, hum-2, F26E4.17, del-5, 21ur-3045, unc-33, T05H4.3, ZK1290.5, pgph-3, ZC373.5, H19M22.5, T12G3.11, B0432.10, hsb-1, mpst-1, pals-14, ndus-8, mrps-9, 21ur-3341, gyg-1,
B0250.19, 21ur-3824, Y37F4.6, rps-6, knl-2, R03G8.4, F56F4.t2, ubc-25, 21ur-11829, linc-60, srh-269, F42A10.t2, K09F5.9, rpl-35, F49D11.12, cct-2, ugt-2, vha-19, C23G10.7, 21ur-14503, K02A11.9, H01M10.1, R05G6.5, ZK822.10, F44B9.11,
T26C11.10, M04B2.4, T24D1.6, chd-3, C14F11.30, C28A5.12, nid-1, myo-2, snpc-3.4, ced-5, C41C4.9, linc-35, nep-1, hil-7, C49C3.6, unc-83, unc-18, T10B5.13, C27D6.14, nduf-2.2, cox-10, mbtr-1, meg-3, arrd-19, C36B1.16,
21ur-14151, nra-4, cope-1, 21ur-14961, cyp-13A1, mir-2216, M60.11, ZK632.9, F32F2.2, 21ur-11340, F07A11.9, F46F6.5, ZC449.10, F08G5.t2, 21ur-12454, usp-48, C26B9.1, mtrf-1L, C29F7.3, K11D2.4, C26F1.13, Y54E10A.25, ZK524.4, 21ur-6252, arrd-14,
rha-2, D1046.6, T06C12.12, rps-17, rbr-2, mrpl-17, F31D4.2, C34E11.20, nstp-10, F18A11.3, F09G2.14, C54G4.16, ets-4, W03C9.9, R12B2.10, K07E8.7, Y58A7A.5, Y48B6A.18, C47E8.4, T01H3.3, scpl-1, C34E11.10, W01H2.11, zig-9, mab-3,
21ur-1351, 21ur-12422, C01B10.44, 21ur-7280, M04D5.3, epg-3, F25D7.11, unc-23, znfx-1, 21ur-15230, brc-2, rpl-22, fbxa-137, aakg-2, lys-7, C18A3.12, mob-3, Y54F10AM.6, C12C8.t1, bmy-1, C46C2.6, 21ur-12369, mob-4, 21ur-8851, pals-6,
T01C1.9, mrps-6, 21ur-7639, 21ur-13995, T04C9.10, hsp-16.41, Y39G8B.12, Y40H4A.3, ttr-22, F12D9.t6, 21ur-9319, abf-5, tbc-3, eaf-1, cept-2, F25B4.7, rnf-121, 21ur-5292, npp-9, lrpr-1, W06H8.6, 21ur-6396, asp-6, pals-2, aly-2,
tba-2, C47D2.4, M79.10, aps-1, hlh-13, Y41E3.8, acl-1, ztf-17, ptrn-1, nhr-28, slmp-1, atg-3, Y65A5A.t2, T04F3.6, F53H4.4, F59A3.14, ttr-44, Y20C6A.1, F53B3.8, R02C2.7, pqm-1, cpi-1, Y102A11A.12, F11G11.5, cox-6B,
fitm-2, C55A6.3, E02H9.4, selt-1.1, perm-3, his-15, B0280.21, C06G1.16, C40H5.13, T27A3.8, W05H9.4, cor-1, Y55F3AM.9, exc-5, ZK899.2, B0348.1, Y42H9AR.4, C26E6.16, hmbx-1, sls-2.15, otub-2, rsr-1, T26A8.6, lact-4, 21ur-4109,
F38E11.25, F54H5.10, sup-12, 21ur-1233, polh-1, nhr-15, T28B4.t1, Y56A3A.33, F09E10.10, kin-10, F54D5.21, F30A10.16, ugt-64, Y65A5A.25, B0041.8, C15H9.9, 21ur-7991, B0496.14, C30F12.8, Y48G8AL.19, ZC247.6, cacn-1, ZK1307.8, exos-2, srpr-2.1,
tiar-2, frpr-14, ric-3, 21ur-8959, clik-3, vps-25, wdfy-3, K04A8.1, Y47H10A.3, C02F4.9, 2RSSE.4, exos-4.1, csc-1, dnj-22, prp-4, F23H11.5, arrd-11, Y48G1C.8, cdk-1, bop-1, T12G3.4, gcy-35, D2021.6, B0353.1, F47B10.12,
F09C8.2, sas-6, K03E6.8, taf-7.2, F08F3.8, fbxa-167, F35F11.4, cpna-3, C08H9.16, 21ur-11245, C54E4.10, F42G8.16, pkhm-2, F46H5.2, frl-1, K03C7.6, M02D8.2, rga-8, crn-1, mir-84, Y49F6C.8, F35E12.4, tag-124, T28B4.14, rpl-11.1,
R02D5.21, F53A9.6, 21ur-11395, act-4, 21ur-265, H08J11.t4, clec-76, lat-2, rfgp-1, T28B11.11, 21ur-14171, unc-61, C27A12.4, F33H2.2, 21ur-14970, dcaf-13, 21ur-2599, F27E5.9, linc-58, M03C11.3, H40L08.1, mom-4, lin-25, ehbp-1, akap-17A,
ZK809.11, metl-6, K02D10.3, gut-2, 21ur-958, F16G10.6, mrpl-49, M117.3, tcab-1, 21ur-4977, daf-5, B0035.19, ubql-1, pnpt-1, let-607, 21ur-9134, smg-5, bud-31, mir-2207, ZK1320.3, 21ur-8271, 21ur-15283, K11H3.t2, dao-5, F28B4.6,
plrg-1, Y73F4A.3, pid-3, nhl-2, ZC328.5, W10C8.4, 21ur-2132, M110.13, tram-1, lin-24, T21B4.20, C52E12.t3, B0244.t2, C29F7.t3, ZK622.1, egl-10, ltd-1, ZK402.5, lpd-6, 21ur-8714, polq-1, C02B4.6, lact-7, nhr-219, C31H2.10,
rps-27, R07G3.12, T21H8.11, F58E2.8, tmem-131, let-413, B0212.t1, fbxa-105, 21ur-3021, nol-6, fbxa-79, Y57G11C.1146, F20D1.3, cisd-3.2, mig-5, F44E8.44, Y18H1A.16, W09B12.3, anc-1, K03B8.t1, trpp-4, ints-1, 21ur-15089, C18G1.9, Y48G1C.12,
nsph-1.2, C24B9.3, ptp-2, Y73E7A.1, R05G6.4, 21ur-13253, chmp-7, tsn-1, C34D10.3, xbx-6, fust-1, C25F6.13, trpp-9, glc-1, Y46E12BL.2, apm-1, rpn-5, lsm-1, T05H4.15, C41C4.14, eif-1.A, F11A6.15, pes-5, C48A7.10, rpn-6.1,
T09B4.4, T21H8.8, emb-4, mdh-2, mak-1, F21C10.10, clc-14, K03C7.9, gst-44, 21ur-15237, C09H10.11, smy-1, F22E5.6, T28D9.1, WBGene00021803, srdf-3, F52D10.9, Y48C3A.20, mir-55, K09D9.1, 21ur-7052, F21F3.6, 21ur-5791, ppcd-1, tdpt-1,
sel-1, rme-4, tex-2, 21ur-15547, dcap-2, tmed-3, pnk-1, F41D9.t2, F40F9.3, H27A22.1, T25G3.3, capg-1, cest-32, lipl-3, asb-2, F13G3.14, cox-5A, D1069.3, F34H10.7, nuo-2, F43A11.8, ctf-4, toc-1, 21ur-14704, amx-1,
21ur-11168, 21ur-5867, Y38H6C.9, rpl-11.2, sid-1, F31E8.10, pdr-1, T19E7.29, M60.4, jtr-1, K09E9.5, ZK945.12, F54F7.13, ttr-34, F10C1.17, abce-1, C16D9.11, Y17G7B.25, 21ur-7542, F43D2.7, R08F11.1, act-3, K11H12.t1, upp-1, F25F1.3,
rpt-3, R07E4.8, C50B8.7, tax-6, arx-4, ztf-2, T28H10.2, F09C6.14, 21ur-14852, sac-2, 21ur-14135, egl-13, F56H11.8, tric-1B.2, F57B9.1, T03F7.8, F44A2.t1, sax-1, gcy-33, smy-2, 21ur-9930, C12C8.t3, 21ur-10851, C02B4.t1, gna-1,
C25D7.18, nhr-92, Y82E9BR.27, cyn-11, pfd-1, R10D12.13, Y56A3A.38, 21ur-5136, cul-3, nape-1, F26F12.17, F31F7.2, abhd-3.2, larp-1, C01G10.7, rpb-6, eef-1G, tlf-1, 21ur-3796, sftb-6, Y50D4A.5, slc-25A51, F54F12.5, 21ur-1204, 21ur-12692,
athp-1, F10F2.12, sek-3, tcer-1, gei-14, cct-8, F35G2.7, C06E4.6, WBGene00014465, tag-342, Y38E10A.31, gmeb-2, 21ur-14951, C41C4.16, sas-4, K08B12.9, ugt-28, K08B5.3, T28C6.3, cest-5.1, H08J11.11, F26E4.7, ned-8, eef-1B.1, T04C9.9,
rips-1, F17H10.t1, F28B1.10, F43E2.1, rpn-7, bre-4, C09H10.5, pen-2, Y119D3B.23, C03A3.3, Y57G7A.1, gas-1, M6.10, mrps-28, Y40B1A.5, prp-17, nmad-1, 21ur-2740, zfp-1, kri-1, 21ur-6651, Y52B11A.19, sup-35, C34F6.18, dhs-6,
C16C2.5, aat-3, C02B8.12, F56A8.3, T07F10.11, cki-1, atx-2, pgk-1, T01C8.9, W06H8.2, best-13, W04D12.2, Y105E8B.15, C29F7.t2, Y47D3B.20, hars-1, mdf-2, F21D5.7, plpp-1.3, kin-1, 21ur-12980, Y82E9BR.3, mml-1, nhr-90, suca-1,
R07B7.10, piga-1, C06B3.6, tomm-7, F11C7.6, 21ur-8099, uba-5, T04D3.t2, col-8, nasp-1, ZK418.5, ugt-21, dscc-1, dhs-21, F54C8.7, F36D3.1, Y37F4.7, 21ur-11063, Y97E10AR.6, F54D8.7, skih-2, 21ur-10649, W01D2.9, B0336.12, F20D1.13,
tat-5, 21ur-6721, F59G1.13, Y55F3AR.2, 21ur-2569, tufm-1, T20B12.12, spig-16, gbh-1, hecd-1, 21ur-86, C04G2.14, xpb-1, C01C4.4, Y97E10AR.1, mei-1, ocrl-1, unc-84, F13E6.1, acox-3, madf-8, spin-2, C34E10.10, 21ur-12437, B0457.17,
klp-19, nhr-117, Y102A11A.9, tsct-1, 21ur-1655, dnj-20, F12A10.8, mcm-5, pdhk-2, ZC434.4, 21ur-10379, magu-4, hid-1, 21ur-12983, gst-43, 21ur-541, D1046.2, D2005.9, F22A3.15, 21ur-8702, F14B8.t1, C41G11.18, attf-3, linc-130, sgca-1,
aly-3, sup-26, pcn-1, F53H2.3, F34H10.t1, puf-12, M117.11, F01D5.12, taf-11.3, atg-13, T26H5.11, C18B2.4, Y49E10.34, cdl-1, clp-2, snx-3, K02A4.5, erp-44.1, mir-248, letm-1, W10C8.6, ZC416.2, abt-4, F43H9.3, T21B10.9,
C50B8.6, glo-4, act-5, 21ur-11573, 21ur-13163, fbxa-135, mir-1, 21ur-11598, 21ur-12818, C04A2.15, Y40C7B.4, C08E8.1, W04D2.7, pmp-3, ZK637.14, dhs-14, chup-1, C17D12.8, uncp-18, ZC64.15, K10G4.13, C53C9.6, par-5, T21B6.6, ric-19,
R02D3.8, C13G3.8, 21ur-5871, 21ur-8595, nhr-7, 21ur-5477, F38H4.14, gmn-1, F18E2.9, linc-54, kin-4, F41C3.8, F09G2.8, 21ur-12288, B0412.7, C54D2.17, sel-9, 21ur-15000, F38H4.12, mir-42, ZK381.38, hrg-11.2, ddp-1, txt-12, F10C1.20,
sars-2, pqn-16, 21ur-2073, rer-1, ZK1240.6, C15H9.5, lido-15, his-6, 21ur-9220, exoc-8, M79.14, C14B9.13, ire-1, 21ur-15414, Y105C5A.1278, F58E6.11, tap-1, cav-2, K02B12.11, C49F8.6, K02A11.12, K12H4.5, sel-2, T10B10.t1, rpl-9,
smgl-2, itr-1, K07E3.4, F32B5.9, F47F2.7, dpl-1, sav-1, csr-1, alh-1, wht-2, cec-1, F25B4.4, T04F3.4, 21ur-4564, W03D8.2, C54D1.9, scl-21, ZK563.8, F11H8.6, F29D10.6, Y75B8A.46, R07G3.16, Y57G11C.t1, C30H6.9, wip-1,
unc-60, cyn-4, kat-1, Y54F10BM.9, 21ur-9410, bgal-1, K08D8.1, T19H12.2, glr-6, C55A1.7, coq-5, unc-37, ZK970.11, K11D9.10, zip-4, trak-1, K02E2.6, R02F2.4, F54F2.13, 21ur-8177, npp-2, fip-4, F48F5.6, F49B2.8, K10D3.4,
K06A4.13, F39G3.3, F58G4.8, K10H10.11, K12G11.11, M57.1, mafr-1, 21ur-1261, acin-1, Y37E11AL.3, K05C4.7, enpl-1, cpn-1, kle-2, ZK20.9, T22B7.7, C16H3.t1, Y57G11C.33, srr-2, tag-96, F35D11.4, ran-5, C18E9.5, 21ur-4220, C16D9.12,
21ur-11083, cyp-14A4, tmed-10, Y53F4B.47, C14A4.6, seip-1, cbp-1, ppfr-2, 21ur-15099, C03C11.6, htt-1, H08J11.13, amn-1, timm-17B.1, 21ur-11396, dph-2, Y48C3A.22, cuc-1, saeg-2, F48A11.4, cmtr-2, 21ur-12877, Y75B8A.31, cdc-48.1, C06G1.t1,
Y39A1B.9, 21ur-13377, K07A1.t1, R10E11.10, C10H11.12, R07E4.9, nas-14, nyn-2, pms-2, metl-1, cest-9.1, ZK381.60, Y73F4A.2, wwp-1, ndab-1, hpo-29, F57B10.17, mog-4, 21ur-12138, 21ur-14318, B0228.7, flcn-1, W01H2.8, crb-3, hmit-1.3,
sike-1, pry-1, T09E8.6, F37F2.2, Y111B2A.32, F16F9.9, 21ur-5425, calf-1, F19C7.8, elof-1, ccz-1, scc-2, F48B9.8, lsm-6, R04E5.t3, him-10, tbc-6, Y71F9AM.7, C05H8.3, F59A2.5, vps-20, 21ur-6489, nhr-122, ego-1, ZK757.7,
miz-1, 21ur-4752, B0495.16, C06A12.19, T12F5.2, 21ur-7869, uba-2, gasr-8, F55A12.16, linc-147, 21ur-2674, T20B5.2, K08D8.12, cpf-1, Y40C5A.17, 21ur-2623, pcmd-1, C16D9.t2, C14B1.3, otpl-3, ZK381.51, 21ur-9276, nxf-1, sucl-1, C04F2.t1,
R151.11, F17C11.11, elb-1, F53H4.6, R04A9.t1, F55G7.1, Y59H11AR.6, F47F2.6, cls-2, cest-5.2, mig-10, pqe-1, F13D12.11, knl-1, teg-1, 21ur-4440, ntl-4, T26E3.4, lmp-2, T04C10.9, fat-4, 21ur-6341, sym-2, sls-2.6, sahd-1,
lin-13, prk-1, oac-33, T25D3.7, T09B4.t1, B0280.9, marb-1, R10A10.1, cbl-1, crim-1, wdr-46, uggt-1, C33D9.13, C29E4.12, B0457.14, ints-6, WBGene00021891, mrps-17, C17G1.5, swsn-7, ftt-2, mlk-1, C34B4.2, C53C7.t1, K01D12.18,
F29G9.14, C39F7.5, F56F4.11, rpl-13, T11G6.4, ZK666.11, clp-4, C33A12.4, gst-6, har-1, cest-34, F46F3.14, acdh-13, T19E7.26, F36D4.4, H14E04.2, ani-1, ani-3, his-3, gop-1, let-522, 21ur-9548, Y73B6BL.283, R12E2.13, C54G10.1,
F08G2.17, ral-1, 21ur-15103, nol-10, C18B12.14, nifk-1, Y43E12A.6, nspb-12, mvk-1, ZK470.2, F54D5.3, Y75B8A.58, F10G7.10, mir-73, T05B11.10, C24A11.11, F52B11.5, Y49E10.21, B0491.t2, Y49E10.36, F22F1.9, rbg-2, ceh-2, wrt-10, C54G7.11,
tag-353, 21ur-14855, Y34B4A.15, rsp-1, mog-3, D2024.4, Y17D7C.3, dcs-1, ZC506.1, rbx-2, F19G12.10, itsn-1, R02D5.22, ogdh-2, ari-2, fbxc-55, K11G12.6, 21ur-8451, 21ur-15095, B0205.13, C49H3.3, Y7A9D.66, Y53G8AR.10, T04C10.8, H14N18.5,
tag-52, Y73C8B.9, F29F11.20, aspm-1, Y49E10.16, F13H6.8, mir-1830, dhhc-14, nmgp-1, F57G12.7, R08C7.11, pho-12, acl-8, cpt-4, Y54G2A.28, C24A11.12, oaz-1, cest-12, K07E8.13, F57A8.9, ahcy-1, srlf-12, 21ur-8032, cmt-1, ess-2,
gldr-2, C24A1.5, mrps-16, mix-1, R13A5.7, miro-1, F26A3.4, 21ur-6972, F22B5.4, 21ur-3836, pdp-1, Y48B6A.23, K04C2.11, F52E10.4, F26F2.7, K03H9.12, T28D6.15, K06A9.2, W09B12.4, eif-6, djr-1.2, C06A6.14, scav-3, ddi-1, K10B4.3,
mai-2, pch-2, ZC239.14, glna-1, F42A6.6, popl-1, ncl-1, 21ur-11359, F19B6.1, dnbp-1, fnta-1, C24H11.2, Y40C5A.16, F56H9.2, 21ur-9569, pro-1, H18N23.2, rpl-23A.2, F09E5.3, ent-6, cpl-1, T02C12.6, T28B11.4, C50D2.2, C54C6.9,
F16B4.6, tag-280, prp-18, H04D03.5, pbs-7, T04G9.6, 21ur-7860, Y67D2.5, T08B2.t1, pycr-1, K09E9.7, fbxa-87, 21ur-10256, Y37A1B.337, atg-9, F49E7.t3, ZK1307.1, 21ur-9475, ddx-23, F46F2.10, capg-2, 21ur-14645, zip-12, 21ur-138, F21A3.11,
F55C5.13, chca-1, ZC455.t1, F28H6.9, 21ur-6618, rnp-2, dhs-20, Y97E10C.t1, W02C12.4, npp-15, T09B4.21, Y54G2A.18, Y106G6D.5, bre-5, lbp-4, hinf-1, unc-96, Y49G5B.1, T06D8.17, nhr-184, coa-7, 21ur-4005, K10D3.8, F11A1.t2, 21ur-874,
cri-1, bbs-9, unk-1, ZK593.14, C12C8.5, 21ur-7388, efk-1, F59G1.14, ced-6, linc-46, nhr-143, ugt-62, agef-1, fbxb-88, 21ur-5541, fbxa-89, T02E1.9, Y54E5A.5, F41D9.t3, 21ur-2298, M02F4.t1, 21ur-2763, Y81G3A.1, K06A4.t1, hpo-18,
21ur-14419, kgb-2, C24G6.10, F38E9.8, cpi-2, lst-6, C16C8.t2, hrpl-1, F22B3.16, F02G3.6, ZK1236.5, F10C1.t2, Y48G8AL.18, C06H5.9, C14A4.12, arx-7, cel-1, Y41D4A.4, 21ur-14207, 21ur-10101, Y17G7A.2, C05C10.3, ifb-1, sek-6, ubc-9,
mog-7, F59C12.10, fbxa-127, otpl-7, 21ur-2239, srh-16, 21ur-12331, R05H11.3, T05C7.3, let-858, nhx-4, pnn-1, hrpu-2, ugt-12, 21ur-6496, C02B10.72, F32B6.14, 21ur-2771, F02E11.t1, F58G1.2, daf-10, pde-6, 21ur-7304, fipr-3, aldo-2,
F38A6.7, tat-1, nasp-2, Y66D12A.24, ska-1, sek-5, Y39E4B.6, F56C3.t1, K08H10.14, tin-44, lys-8, 21ur-12164, H08J11.t3, myo-6, ace-1, 21ur-12205, cerk-1, mrps-18A, T27A1.8, F53A9.7, nucl-1, dyf-6, W05H7.1, sorb-1, tag-290,
R12G8.4, F40B5.7, dnc-4, 21ur-5247, C39D10.t1, 21ur-5246, lin-5, symk-1, nta-1, puf-9, 21ur-15300, B0035.15, W04G3.11, ttr-45, R12C12.6, 21ur-14576, C09B8.8, set-18, ZK1098.13, Y75B8A.19, lec-4, kqt-1, C14F11.14, rpl-14, K07A1.19
